Organism: Xenopus laevis
Source: Alliance of Genome Resources disease annotations
Evidence codes: IEA electronic annotation

Associated genes (1):
- sqstm1.L (sequestosome 1 L homeolog): implicated via orthology, IEA based on SQSTM1 (Hsa)

Disease: Paget disease of bone 3
A Paget's disease of bone that has material basis in heterozygous mutation in the SQSTM1 gene on chromosome 5q35.
Identifier: DOID:0081366
Synonyms: Paget's disease of bone 3; PDB3
Parent terms: is a autosomal dominant disease; is a Paget disease of bone
